Organism: Homo sapiens
Source: Comparative Toxicogenomics Database

Marker or mechanism genes (4):
- SLC16A2 (solute carrier family 16 member 2): PMID 31121238
- SLC30A10 (solute carrier family 30 member 10): PMID 28860195
- TRHR (thyrotropin releasing hormone receptor): PMID 9141550
- TSHB (thyroid stimulating hormone subunit beta): PMID 18031379, 24729111

Disease: Hypothyroidism
Identifier: MESH:D007037
